Organism: Caenorhabditis elegans
Source: Alliance of Genome Resources disease annotations
Evidence codes: IEA electronic annotation

Associated genes (2):
- dph-1 (2-(3-amino-3-carboxypropyl)histidine synthase subunit 1): implicated via orthology, IEA based on DPH1 (Sce)
- dph-2 (2-(3-amino-3-carboxypropyl)histidine synthase subunit 2): implicated via orthology, IEA based on DPH2 (Sce)

Further genes annotated to more specific terms (1):
- dph-5 (diphthine methyl ester synthase)

Disease: diphthamide deficiency syndrome
An inherited metabolic disorder characterized by global developmental delay, short stature, dysmorphic craniofacial features, and sparse hair that has material basis in deficient diphthamidylation of the eukaryotic translation Elongation Factor 2 protein (gene: EEF2).
Identifier: DOID:0070476
Synonyms: craniofacial dysplasia-short stature-ectodermal anomalies-intellectual disability syndrome; DEDSSH; developmental delay with short stature, dysmorphic facial features, and sparse hair
Parent terms: is a autosomal recessive disease; is a hypotrichosis; is a Dwarfism; is a Developmental Disabilities; is a amino acid metabolic disorder
Child terms with annotated genes: diphthamide deficiency syndrome 1 (1); diphthamide deficiency syndrome 2 (1); neurodevelopmental disorder with short stature, prominent forehead, and feeding difficulties (1)
